POU2F1
Homo sapiens, miEAA, NPInter precursor

microRNAs (4):
- hsa-mir-196a-2
- hsa-mir-30c-1
- hsa-mir-320a
- hsa-mir-98
